RP11-56G10.2
Homo sapiens, miEAA, NPInter mature

microRNAs (2):
hsa-miR-6884-5p, hsa-miR-485-3p
